Organism: Nakaseomyces glabratus CBS 138
Source: Gene Ontology annotations
Aspect: biological process
Evidence codes: IEA electronic annotation

Genes annotated directly (2):
- CAGL0E02585g: acts upstream of or within, IEA
- CAGL0M03751g: acts upstream of or within, IEA

GO term: nuclear polyadenylation-dependent ncRNA catabolic process
The chemical reactions and pathways occurring in the nucleus and resulting in the breakdown of a noncoding RNA (ncRNA) molecule, initiated by the enzymatic addition of a sequence of adenylyl residues (polyadenylation) at the 3' end the target ncRNA.
Identifier: GO:0071046
Parent terms: is a nuclear RNA surveillance
